Spastic Gait
Homo sapiens, Harmonizome dataset DisGeNET Gene-Phenotype Associations

Link: https://www.disgenet.org/browser/0/1/0/C0231687
Set type: phenotype
Association: gene-phenotype associations curated from genetic association studies
Measurement: genetic association by data aggregation from genome-wide association and other genetic association studies

Genes (62):
USP8, L2HGDH, DDHD2, NIPA1, ERLIN1, C19orf12, TECPR2, SPART, DSTYK, VAMP1, SPAST, ALDH18A1, WDR48, SLC25A15, APC, SOD1, UBA5, KMT2B, SLC33A1, HSPD1, WDR26, MFSD2A, VCP, CPT1C, L1CAM,
ATL1, REEP1, KCNA4, AP5Z1, SPG11, ARSI, B4GALNT1, SPG7, REEP2, PLP1, CYP7B1, KIF5A, ERLIN2, PGAP1, CSF1R, ZFYVE26, CACNA1G, KIF1A, MECP2, TTC19, ZFR, ATAD3A, DDHD1, ALS2, ABCD1,
CYP2U1, MSL3, ZFYVE27, KCNA1, MSTO1, GBA2, RTN2, BSCL2, GJC2, NT5C2, CCT5, WASHC5
